Organism: Macaca mulatta
Source: Gene Ontology annotations
Aspect: molecular function
Further genes annotated only to more specific terms: 1353
Evidence codes: IEA electronic annotation

Genes annotated directly (1):
- LIN54 (lin-54 DREAM MuvB core complex component): enables, IEA

GO term: transcription regulatory region nucleic acid binding
Binding to a nucleic acid region that regulates a nucleic acid-based process. Such processes include transcription, DNA replication, and DNA repair.
Identifier: GO:0001067
Parent terms: is a nucleic acid binding
Child terms with annotated genes: transcription cis-regulatory region binding (1353); regulatory region RNA binding (1)
